Organism: Homo sapiens
Source: Enrichr library PheWeb 2019
Set type: genes mapped to variants associated with a trait
Resource: http://pheweb.sph.umich.edu/

Genes (27):
- AC112693.2
- CAV3 (caveolin 3)
- NPBWR1 (neuropeptides B and W receptor 1)
- SGO1 (shugoshin 1)
- LAMA2 (laminin subunit alpha 2)
- EPB41L3 (erythrocyte membrane protein band 4.1 like 3)
- ZC3H6 (zinc finger CCCH-type containing 6)
- OSR1 (odd-skipped related transcription factor 1)
- SMC2 (structural maintenance of chromosomes 2)
- MYO10 (myosin X)
- RGPD8 (RANBP2 like and GRIP domain containing 8)
- VAV1 (vav guanine nucleotide exchange factor 1)
- CTBP2 (C-terminal binding protein 2)
- ITGB7 (integrin subunit beta 7)
- ANKRD33 (ankyrin repeat domain 33)
- TCERG1L (transcription elongation regulator 1 like)
- C11orf87 (chromosome 11 open reading frame 87)
- TTL (tubulin tyrosine ligase)
- IFNLR1 (interferon lambda receptor 1)
- COXFA4 (cytochrome c oxidase associated subunit FA4)
- PHF14 (PHD finger protein 14)
- SGMS2 (sphingomyelin synthase 2)
- ZFAT (zinc finger and AT-hook domain containing)
- D2HGDH (D-2-hydroxyglutarate dehydrogenase)
- AC007040.11
- RGS7 (regulator of G protein signaling 7)
- OXTR (oxytocin receptor)

Set: Acquired spondylolisthesis
